Organism: Homo sapiens
Source: GeneSigDB
Tissue: Breast
Study organism: Human
Platform: Custom cDNA Array
Source paper: PMID 15260889, TableS2a1

Genes (378):
AC034243.1, AC087632.1, ACAT2, ACD, ACLY, ACOT8, ACTL6A, ADA, ADGRG6, ADI1, ADK, ADRM1, AHCY, AIP, AKR1B1, ALG3, ALKBH1, ANLN, ANP32E, APRT, ARG2, ARL4A, ARPC1B, ATAD2, ATP5F1B,
AURKA, AURKB, BARD1, BCL11A, BCL2L13, BCL7B, BIRC5, BRCA1, BUB1B, C8orf33, CASC3, CCNA2, CCNB2, CCNF, CCT6A3P, CCT6B, CD47, CDC123, CDC25B, CDC6, CDCA3, CDCA4, CDCA5, CDCA7, CDCA8,
CDK1, CDK2, CDK4, CENPA, CENPF, CEP55, CEP57, CHAF1A, CHAF1B, CHCHD2, CHEK1, CHTF18, CIT, CIZ1, CKAP2, CKB, CKMT1B, CKS1B, CKS2, COASY, COQ6, CPNE1, CPS1, CREG1, CS,
CSNK2B, CSTF1, CTNNAL1, CTNNBL1, CXCL6, CYC1, DANCR, DDX10, DDX28, DEK, DEPDC1, DHCR7, DHFR, DHTKD1, DIAPH3, DLAT, DLGAP5, DNAH11, DNPH1, DOCK11, DONSON, DPM2, DTYMK, DUT, DYNC2I2,
E2F1, E2F4, EBP, ECE2, EDC4, EEF1E1, EIF4A3, EMC8, EMD, EPB41L4B, ERCC2, ERG28, ERH, ETF1, ETFA, ETFB, ETV4, EXOSC9, EZH2, FANCD2, FANCL, FEN1, FLAD1, FLOT2, FOS,
FOXK2, FOXM1, GCHFR, GLCE, GMNN, GMPS, GPN1, GPSM2, GRINA, GSS, GTF3C4, H1-0, H2AC25, H2AX, H2AZ1, H2AZ2, H2BC11, H2BC13, H2BC21, H2BC8, HAT1, HDGF, HIBADH, HMGB1, HMGB2,
HMGN2, HS6ST2, HSPD1, IDH3A, IDH3B, IFRD2, IL11RA, JPT1, JUNB, KCNAB1, KIF23, KIF2C, KIFC1, KLHDC7A, KPNA2, LACTB2, LAGE3, LBR, LDLR, LIPE, LMNB2, LRP11, LSM2, LYAR, MAD2L1,
MAF1, MAGEF1, MANBAL, MAPK13, MAPRE1, MBL2, MCCC1, MCCC2, MCM3, MCM4, MCM5, MCM7, MCM8, MDH2, MED16, MELK, MLST8, MMAB, MOV10, MPHOSPH6, MPL, MRE11, MRGBP, MROH1, MRPL1,
MRPL11, MRPL16, MRPL37, MRPL38, MRPL39, MRPL41, MRPL48, MRPS17, MRPS2, MRPS24, MRPS35, MTHFD2, MVD, MVK, MYBL2, MYC, MZT1, NCAPD3, NCAPG2, NDE1, NDUFA10, NDUFB5, NDUFB9, NDUFV1, NEK2,
NFIA, NIPSNAP2, NRXN2, NSUN3, NTHL1, NUDT3, NUDT5, NUP153, NUP155, NUSAP1, NUTF2, ODF2, ORC6, OSER1, PA2G4, PAICS, PAK2, PAXX, PBK, PBX2, PBX3, PCBP1, PCDH1, PCNA, PEX13,
PEX6, PGAM5, PHF2, PHKG2, PIPSL, PKMYT1, PLK1, PLK4, PLS1, PMPCA, POFUT1, POLD1, POLD2, POLE3, PPIH, PPP6C, PRDX2, PROSER1, PSMA2, PSMA4, PSMC4, PSMD5, PSPH, PSRC1, PTTG1,
PWP1, PXMP2, RAB35, RABL6, RAD21, RAD23B, RAD51, RAE1, RALY, RBMX, RFC3, RFC4, RMI2, RNF114, RNF135, RPA3, RPL35, RPS5, RRM1, RRM2, RRP1, RUMY2, RUVBL1, RXRA, SAC3D1,
SCD, SDHA, SEMA3G, SEPHS1, SEPHS2, SERPINA1, SET, SF1, SHMT1, SHMT2, SLC1A5, SLC22A3, SLC25A1, SLC25A10, SLC25A11, SLC25A25, SLC29A2, SLC5A8, SNAPC5, SNRPA, SNRPA1, SNRPC, SRSF10, SSNA1, SSRP1,
STAG2, STK17A, STOML2, SUSD6, TACC3, TAP2, TBCD, TCAF1, TCOF1, TEAD4, TEX30, TFAM, THAP11, TIMM50, TK1, TMEM38B, TMPO, TNNT1, TOMM40, TOP2A, TOPBP1, TP53, TPRN, TPX2, TRAP1,
TRIM59, TRIP13, TRMT6, TSN, TUBG1, TYMS, UBE2C, UBE2D3, UBE2S, UHRF1, UQCRC1, USP1, USP13, USP21, UTP4, VAPB, VASP, VBP1, WASF1, WDR5, XPO4, XRCC3, ZDHHC12, ZFP1, ZNF3,
ZNHIT2, ZWILCH, ZWINT

Signature: Breast_Dairkee04_479genes
Table S2a. SAM identification of 681 differentially expressed genes in group 1 comprised of immortal cell lines
